Organism: Mus musculus
Source: miEAA, miRTarBase mature

microRNAs (1):
- mmu-miR-301b-3p

microRNA set: Haus6
